thiamine pyrophosphate transmembrane transport (GO:0030974)
Homo sapiens, miEAA, GO Annotations indirect mature

microRNAs (11):
- hsa-miR-5187-5p
- hsa-miR-6506-5p
- hsa-let-7b-5p
- hsa-miR-155-5p
- hsa-miR-6728-5p
- hsa-miR-543
- hsa-miR-1-3p
- hsa-miR-619-5p
- hsa-miR-552-3p
- hsa-miR-6744-5p
- hsa-miR-764
